PD232155
Homo sapiens, Probes & Drugs

Targets (11):
- FTL (ferritin light chain): biochemical pActivity 4.55
- KMT2A (lysine methyltransferase 2A): biochemical pActivity 4.4
- RORC (RAR related orphan receptor C): biochemical pActivity 4.95
- FFP: biochemical pActivity 4.4
- MEN1 (menin 1): biochemical pActivity 4.4
- KDM4E (lysine demethylase 4E): biochemical pActivity 4.6
- MAPK1 (mitogen-activated protein kinase 1): biochemical pActivity 4.45
- GAA (alpha glucosidase): biochemical pActivity 5.15
- POLB (DNA polymerase beta): biochemical pActivity 4.6
- MAPT (microtubule associated protein tau): biochemical pActivity 4.88
- HTT (huntingtin): biochemical pActivity 4.7
